GO term: 3-deoxy-8-phosphooctulonate synthase activity
Species: Escherichia coli K-12
Database: Gene Ontology annotations
Description: Catalysis of the reaction: D-arabinose 5-phosphate + H2O + phosphoenolpyruvate = 8-phospho-3-deoxy-D-manno-oct-2-ulosonate + 2 H+ + phosphate.
Identifier: GO:0008676
Synonyms: 2-dehydro-3-deoxyphosphooctonate aldolase activity
Parent terms: is a transferase activity, transferring alkyl or aryl (other than methyl) groups
Aspect: molecular function
Evidence codes: IBA biological aspect of ancestor; IDA direct assay; IEA electronic annotation

Genes annotated directly (1):
- kdsA (3-deoxy-D-manno-octulosonate 8-phosphate synthase): enables, IDA PMID:8223657; IEA; IBA
